Disease: Agnathia-holoprosencephaly-situs inversus syndrome
Species: Homo sapiens
Database: Orphanet rare diseases and associated genes
Description: An extremely rare and fatal association syndrome, characterized by absence of the mandible, cerebral malformations with facial anomalies related to a defect in cleavage in the embryonic brain (e.g. synophthalmia, malformed and low-set ears fused in midline (otocephaly), agenesis of the olfactory bulbs, microstomia, hypoglossia/aglossia) and situs inversus partialis or totalis.
Identifier: ORPHA:990
Parent terms: is a Multiple congenital anomalies/dysmorphic syndrome-intellectual disability; is a Genetic multiple congenital anomalies/dysmorphic syndrome-intellectual disability

Associated genes (2):
- OTX2 (orthodenticle homeobox 2): modifying germline mutation, PMID:22577225
- PRRX1 (paired related homeobox 1): disease-causing germline mutation(s) (loss of function), PMID:21294718
